hsa-miR-4464
Homo sapiens, Harmonizome dataset TargetScan Predicted Conserved microRNA Targets

Link: http://www.targetscan.org/cgi-bin/targetscan/vert_70/targetscan.cgi?mirg=hsa-miR-4464
Set type: microRNA
Association: target gene-microRNA associations predicted using conserved miRNA seed sequences
Measurement: association by computational motif search

Genes (166):
HNRNPUL2, TANK, YWHAE, IPO11, SLC30A4, FLG2, ANKRD45, GTF2I, WTAP, ARHGEF26, KIAA1549, UNK, ANGPT1, TTBK2, CYB5D1, GOT1, USP53, SSH2, TOR1AIP2, SLC25A22, EIF5A, RPRD2, PUM1, LSM7, PANK1,
ARID3A, ELAVL1, CCDC88A, EML1, SOCS5, ARK2C, MSN, RCAN2, DCUN1D5, CBR4, PLCG2, LASP1, SLC7A1, THRB, NR2F2, CLTA, ARL5B, CFAP126, REV3L, IRAG1, MICOS10, AQP9, CAVIN1, ABCG4, DDX3Y,
GRAMD4, JAK1, GATA4, CHST10, SBNO1, NPTX1, MARCKSL1, VAMP4, ILDR2, DDX3X, BMPR2, LMTK3, AGK, PSMC3IP, QTMAN, ANKS1A, ATP2B2, CELF1, FAM169A, SRSF2, MBD6, BACH2, ZNF385A, BSDC1, ZEB2,
ZNF746, KIF5A, ELAPOR1, ERP44, KLLN, BACE1, OXSR1, LHX1, PRPS1, GDNF, HOMEZ, TET3, FOXP2, MARCHF1, ASB7, IQCK, DCANP1, NRG2, SPART, IP6K3, RHEB, OXR1, LRRTM2, RFLNB, PIP5K1C,
LRP2BP, LGALS8, ERICH3, MPIG6B, CELSR1, CACNA1B, GSPT1, ARID2, RPRM, EPS8L2, PCDH9, ATP8A2, PPP3CA, UBE2R2, PLOD3, QKI, ISCA1, MXD4, MOSMO, SMG1, RAB3GAP2, MRTFB, REST, EGR3, VPS37A,
NOVA1, FGFR1, ZNF148, STARD8, CENPO, SPNS2, NUCKS1, WSCD1, HPSE, ZEB1, OLFML2A, SLC22A3, FHL3, TMBIM6, MAP4K4, CNOT6L, CASK, STK40, H3-3B, BTG2, ATG7, RBMS3, MEF2D, ZBTB40, AKT3,
TNRC6C, NECAB1, CYP2U1, ZFX, LIN28B, RUNX1T1, GPR26, CBX5, RALGPS1, CD47, TTYH3, SH3PXD2A, METTL16, MEX3A, LIN28A, TECPR2
